# ESR1 (estrogen receptor 1)

Organism: Homo sapiens
Source: ChIP-Atlas target genes
Method: ChIP-seq peaks within 1 kb of the transcription start site, averaged over public experiments; at most 1,000 genes are listed

Genes ranked by mean peak score (1000):
GREB1, FKBP4, RNF223, TPD52L1, FMN1, MICOS10-NBL1, MICOS10, PDZK1, ADAMTSL5, AMZ1, SLC25A36, EBAG9, VPS26C, C1QTNF6, C5AR2, CCDC88C, MANEAL, CASP7, SLC25A24, CYP1B1, FBP1, LAMC1, SEPTIN9, CHPT1, TTC39A,
ZNF669, MAP2K7, UNKL, CST6, JUND, BRI3BP, CAP2, CCN5, AKAP1, AFF1, TFF1, ANXA9, SLC1A5, ANKRD2, SERPINA1, NAB2, RPS6KL1, TIPARP, LY6E, CRKL, TFAP2C, MYZAP, GCOM1, FOXK1, TCIRG1,
OVOL2, SLC25A42, PRSS27, KIF21A, RCOR3, TPCN1, DRC10, DMRT2, DNPEP, ZFYVE28, CFAP99, RALGPS2, SETD2, ZNF185, TJP1, NBN, VWA3B, CDH18, SLC29A1, SLC16A3, RPS6KA2, LDB1, UCKL1, NFKBIA, TMEM229B,
ZNF529, HK1, BATF, PLEKHH1, MCF2L, KEAP1, ZBTB37, SPPL2A, TUBA1A, DECR1, ZNF346, CCNP, SLC9A8, ECI1, DOK7, CLASP2, PDCD6IP, USP31, NIPSNAP2, RAB40C, MOB2, GRAMD1A, PCYT1A, IL17RB, CHDH,
SEC31A, FBXO34, TUBB2B, FUT4, ITGB2, TPD52L2, KAT6B, TP53I3, MINDY1, NT5DC3, STC2, CUEDC1, ME3, H3-3A, SLC11A2, RNF224, VEPH1, SPTBN4, SULT1A4, SULT1A3, FEM1A, LATS1, SLC45A4, GCLM, BLVRB,
KCTD11, PRUNE1, RGS10, CSK, TCEA2, VWA2, PNKD, ZNG1E, UPF1, PRSS22, ZNRF1, ECSIT, ENTPD5, BBOF1, SNX10, CLUH, FOXA1, CHD1L, SYNE3, FNIP2, ZNF3, BCL3, LRP6, PGLYRP2, HPN,
CLPB, CSRP1, NUDCD1, ZMYND8, LRRC58, ADARB1, SYBU, INKA2, MTRNR2L8, PCTP, MEF2A, KRT8, TBX2, ACIN1, DSN1, CFAP206, BANP, SCARB1, ZNG1C, SPIRE2, SLC25A19, FAM3C, MGP, PRDX6, LSMEM1,
PRKAB2, SNX14, IKBKG, BCAS1, YPEL2, BOD1, DCAF10, AP4E1, HR, UGT2B15, PCBD2, HUWE1, CALCOCO1, FHDC1, INPP4B, CASKIN2, GDPD1, DLC1, LYPD6B, DMPK, ABCA3, ARRB1, MTRNR2L2, ESR1, HOMER2,
DDAH2, UBE2I, SGO1, SH3BGR, UBQLN4, SRD5A3, ZNG1F, LAMTOR2, GRHL1, AMOTL2, GUCA2B, LCA5L, PPRC1, PAFAH2, AHCYL2, ZNG1B, ALDOA, SRI, TDRKH, SEMA3B, BHLHE40, GPSM1, PPP4C, TFPT, PRPF31,
SKA1, PTP4A2, COLEC12, TTC6, RNF144A, S100A10, SHANK2, TECPR1, TBCA, LPAR1, NAIP, ZBTB38, LONRF2, CXXC5, CDS1, TBX6, UTP3, PKD2L2, CABLES2, DGAT1, NCOA4, COMTD1, PUM2, UNK, RERG,
SUCLA2, CYP51A1, KRT73, GAS6, DDX23, MATN2, ABCC5, DDX20, ST3GAL2, DAGLA, SULT1A1, URB1, SKIL, SYT12, ATP8B2, NCOA1, NPEPPS, WWP1, PCDH1, TSNAXIP1, RANBP10, IL20, MAN2C1, ZNF552, CTDP1,
ACYP1, FBXL19, TMBIM6, SIRT5, MGRN1, ZC2HC1C, TSSC4, PRCC, IFRD2, SCGB1D2, GAPDH, ACP6, ZNF354A, TST, RETREG1, KRT13, PGCKA1, GPR137, TCF7L1, SHCBP1L, AHCY, RTKN, TFEB, LYRM1, NUDT3,
ACTR1A, NOXA1, NCOA3, TMEM186, PMM2, ROBO3, RGPD5, RPP40, GSN, ISG20, RGPD6, TLE1, ETFBKMT, SMPD3, PLEC, SLC27A2, INTS5, SLC33A2, KMT2B, SUFU, POLR3E, TATDN1, NDUFB9, PTGR1, NECAB3,
ZNF823, ARSG, SLC19A2, TRAPPC3, FIS1, BOLA3, SLC22A23, VCPIP1, GSPT1, PEMT, ZNF44, WNK1, PTMA, CAPN2, USH1G, RXRA, MB, RAPGEF1, B3GNT6, SCNM1, LYSMD1, RHOF, FADD, PLA2G6, TPBG,
OTOP2, FGFBP2, SMG7, AP2S1, TNS1, MAPK1IP1L, ZNF605, PMVK, HSH2D, CCDC90B, MTA3, MYL6, TBXA2R, MITF, NECTIN2, CDC73, BICD2, KBTBD6, MPC1, CCL15, PERP, IFRD1, NHLRC1, PANK4, C8orf44-SGK3,
MRPL38, SNAI1, HERC5, HINT3, C1orf162, SH2D3C, TTC33, ZNF219, CHMP4B, CHST15, TMTC3, CEP290, SNX17, EIF2B4, P2RX7, RNF7, ORMDL3, SEH1L, HIKESHI, SPECC1, TMED8, WBP2, STK17A, ZNG1A, SIRT4,
MTERF2, SNRPE, CSDE1, ZFYVE1, RGS9, MTMR4, SCAF11, ATP5MC2, ANGEL1, TOR2A, WDPCP, MDH1, RPL18A, ARRDC2, TRIM37, CRBN, PRR15L, MED13, CERS6, NR0B2, DNAAF3, ADRM1, KBTBD7, TLCD1, SLC17A9,
MAP6D1, PPM1M, CRTC2, CALR3, C19orf44, PCYT2, DHRS4, ARHGAP39, CNOT11, TP53I11, PKM, STRBP, ARID5B, CLN8, ERMP1, ADAP1, PSMD6, EML3, ROM1, ZNF491, NOL11, PITPNM1, CRPPA, PPARD, SPATA2,
AGO2, GLIPR1L2, H4C2, CORO2A, DERL1, TMEM170A, RPRM, SLC35B2, ARHGAP22, PTK6, ATP5MJ, UBE2R2, NSUN3, DHFR2, TRIB1, ZNF225, LRRC37A3, LARP1, ADCK5, ANXA3, DMKN, TGFA, WDR89, FAM217B, ZMAT3,
NTAN1, PCM1, ZNF337, MIEN1, ZNF746, EHD4, ITFG2, FAM133B, TRIM45, MBD6, COIL, SMIM5, COL26A1, NPR3, PMPCB, TMEM9, GFUS, TAX1BP3, EMC6, ZNF799, LRRC59, ZGPAT, ARFRP1, PPP1R13L, TDRD7,
KIAA1217, EFCAB10, SYNE2, PHF12, TIMM21, FBXO15, BCAR3, GSE1, MMACHC, CCDC163, SLC4A2, ELOC, TTC13, ANKRD39, CCDC146, TOB1, ZCCHC4, PLA2G10, ARID4A, BAD, EIF2D, GALK1, RTEL1, HSPH1, WRAP53,
RHOU, MLPH, USP32, B9D1, MS4A15, RBBP5, RAD52, SCNN1G, CCDC59, SMAD3, TP53, GCH1, PRKAG2, CIB3, RPL27, MED23, ANXA6, PSKH1, LMBRD1, ZNF629, ATMIN, SYNDIG1, GZF1, DDIT4, KLRF2,
GFM1, RBM17, PRPF18, SLC25A5, ATP2B1, CA2, ACVR1C, SEC24B, DHX8, DCLRE1B, AP4B1, LZTS2, PFDN4, FOXS1, B3GALNT2, TOX4, RAB2B, DAPK2, FUT1, SCAF1, CNIH1, LYRM9, FLNA, PKIB, CAV1,
SLC10A3, TMTC2, METRNL, TES, PARL, IBA57, BRIP1, E2F2, VKORC1, ABCD4, PHB1, RBM45, KIF26A, HEY1, COX5A, WNT16, GNPTAB, LMBR1, CBX3, DDX18, AAAS, ARL6IP1, STAU1, PLCB1, HNRNPA2B1,
POU5F1, CDC50B, NDUFAB1, PXN, KAT5, NFE2L2, ITGB5, TRPC4AP, ARL8B, ZFAND4, CYP4F11, INVS, ERP44, ENDOG, CDK5, DPP8, ZNF843, ZBTB5, RPLP0, KDM3B, TTC3, BPTF, FITM2, RSF1, AAMDC,
CDK5RAP3, ARFGEF2, BTRC, TPR, ODR4, STARD10, RPS26, KCNG3, HNRNPH1, CLDN24, RHOC, LTBP1, KCTD6, NDUFS6, C14orf132, XYLB, PIGP, RFX7, BASP1, TPBGL, FAF2, PLXNB2, MAFA, USP15, FXR1,
SSNA1, ANAPC2, LPIN3, NOB1, RPIA, CFAP54, TMCC2, HLA-C, TPGS1, STXBP3, SYCP2, ALAD, ATL1, KCNA2, RAB26, PPM1D, SMIM8, RBL2, LOC102723996, ICOSLG, CDK17, THEM6, AHCYL1, FRMD5, DNM2,
TSFM, TRUB2, COQ4, MAP4K5, ZNF444, FMNL3, FUT8, RASAL1, STAG1, TEF, GABPB2, SCRIB, DDX5, PRSS23, CLTB, TTC39C, VPS37D, COG2, HEPACAM2, SLC9A2, PPM1H, PLOD2, USP53, EIF3E, RASEF,
ALKBH2, SPIN1, SCAI, CA11, LOC101928841, DENND4B, ZNF398, SLC37A4, ARHGEF19, TIMM22, POLR2J3, MAF1, DHRS13, MTMR6, SMIM13, AZIN1, VPS50, CADPS2, TCAF1, CREG2, EPB41L4B, SLC30A5, SGK1, FXYD3, FHL1,
NOM1, LINGO1, ANKRD52, CCDC83, RANGAP1, RRP1, AARS2, SEMA3C, ZNF425, ACACB, LMTK2, DENR, DCLK1, SLC39A10, CAPN15, ASNS, DCBLD1, ZBTB40, MRPL24, BNIP1, STK25, PALLD, SRRM3, HAGH, FAHD1,
NADK, GTF2H4, EID2B, RALA, TESK1, MUC1, DUSP13B, TBC1D1, EIF3C, ZNF140, CEP128, EPC1, KCTD18, CRYBG1, RIC8B, YWHAG, PDRG1, RAB29, CCDC124, ZNF331, ATP5MC3, NPRL2, CYB561D2, CDC25B, DIAPH1,
SLC7A2, UBFD1, EARS2, RNF19A, AAMP, MAPK8IP3, NBPF1, ANKRD46, CYP1A1, MRPS34, EME2, SCAND1, CYB561, RINT1, RHOT2, OXTR, PXT1, KCTD20, PDS5B, GATAD1, ARHGEF39, ZNF212, NFATC4, CCDC144A, COX14,
NSG2, KIFC1, SULF2, DIP2B, MAPKAPK3, FLYWCH1, DALRD3, KCTD14, EPHB3, ESCO1, RBIS, CSPP1, HMBOX1, EPS8, GATAD2A, ARL4A, NDUFAF3, CBLL1, INTS9, ATXN7L1, CIZ1, FNTB, PGAM1, BORCS5, IRF9,
LCN8, FOXP1, MRPS14, OXR1, MTERF1, RMDN2, UPK2, P4HA2, RILP, SLC35B1, HNRNPUL1, NOL7, IGSF3, MAT2A, CDC42BPG, TCTN3, RIPOR3, SMIM29, THBS1, NDUFAF6, NUDT8, APP, PPFIBP2, ZBTB20, MYOF,
RPL10A, SMG5, SLC25A15, MED4, ANKRD6, AHSA1, ZNF25, FCHO2, CDK12, ESR2, TSEN54, EXT2, VIPAS39, GET1, DNAJC11, WNT1, LRP10, GORASP2, NUDT15, RNF43, MAP7, STAM2, HSPA2, OPRL1, RAI1,
TAMM41, PFDN2, NIT1, C1orf159, FAM220A, DYNLL1, HAO2, RPS20, SF3A3, SEPTIN7, STX16, PRKAB1, CNEP1R1, GRM4, CPPED1, VPS4A, SEC11A, SMARCC2, HBP1, SP7, HEBP2, TMEM115, CHD9, TMEM106C, GPRC5B,
PES1, MTRES1, CREM, SLC12A9, NME1-NME2, NME1, C1QL4, TCAF2, ZCCHC8, ABR, BCAM, ATP6V0D1, MICOS13, HSD11B1L, PIP5KL1, PPP1R12C, OXA1L, CARM1, BIRC5, KRT80, PPP1R12B, DNAAF2, PA2G4, RPL26L1, ERG,
SYS1, SRGAP1, CENPB, NOG, SPART, MAX, ALG5, ASB6, DPEP2, API5, PHACTR1, ZBBX, FBXW11, CPSF1, INTS1, TTC5, GRAMD1C, IQGAP2, LRRD1, NPC1, TNFAIP3, WDR70, GFI1B, CELF1, DHX34,
CPNE5, RGS19, CBL, KLHL32, ATL3, IFT38, CDC14B, TAP2, RUSC1, RBM19, DCTN1, ZNF341, RPS3A, DUSP23, DEF8, HLCS, NANP, UBR2, CEP135, SEMA4B, PLAC1, DTNB, EIF3G, BAIAP2L1, ARHGEF17,
DYNC1I2, KHK, BOLA1, DESI2, C3orf49, RHOBTB1, DKK1, S100A13, HS1BP3, UBE2F, DICER1, AP5S1, ASCL5, PDCL3, RALBP1, SSBP1, DGKZ, NDUFAF4, HSPB8, NDUFB10, UBE2V1, PCNX4, TRAF6, RAG1, EHBP1L1
